Organism: Homo sapiens
Source: Rat Genome Database disease ontology annotations
Evidence codes: EXP inferred from experiment; IAGP association of genotype and phenotype

Genes annotated directly (1):
- BMP4 (bone morphogenetic protein 4): EXP from CTD; IAGP from ClinVar; IAGP from OMIM; 4 more

Disease: orofacial cleft 11
An orofacial cleft that has material basis in heterozygous mutation in the BMP4 gene on chromosome 14q22.
Identifier: DOID:0080404
Synonyms: nonsyndromic cleft lip with or without cleft palate 11; OFC11
Parent terms: is a orofacial cleft; is a cleft lip
